Organism: Homo sapiens
Source: ChEA3 tissue library, urinary
Content: genes co-expressed with the factor in samples of this tissue

Co-expressed genes (300):
CELP, AIPL1, TMEM78, RD3, LPO, AC073065.3, RP11-382D8.5, PNLIPRP1, CTC-281F24.3, RPH3A, SYT5, ZIK1P1, CACNG8, SYNPO2L, MOBP, TAF1L, FOXL2NB, STRC, CFAP97D1, LINC00933, AK9, AC019109.1, LRRC74B, HYKK, MYCBPAP,
CCL16, ACTG1P9, BNIP3P28, KLF2P4, BORCS8, SCRG1, LEP, BTBD19, CCDC38, FCN1, SCN2B, RP11-492D6.3, FRMPD3, NIM1K, SAG, KIF6, NAIF1, DGKB, TFAP4, POU2F3, GRM6, SEC14L4, KLHL30, WDR97, RNFT2,
RP11-44F14.1, SLC4A5, GABRA1, TRPM8, FBXL18, SNX29P2, SH2D3A, CLCN3P1, DNAH2, RP11-597D13.7, ATP1A4, ZNF674, AP003068.18, ZBTB3, PIWIL1, PLA2G2D, OPRM1, CACNA1A, NLRP8, RP11-294O2.1, RP5-966M1.4, KCNT1, OPRD1, SLC25A41, RP5-961K14.2,
FBXO40, ZIM3, BEST1, AC010886.2, SEC14L3, HNRNPA1P54, GSTT4, CNGB1, TSPAN19, MSANTD1, MAS1, CDH8, SRGAP3, ZNF157, CORIN, AC083899.1, ANKLE1, CLCN2, ZNF347, OSBP2, PCDHGA8, MCF2L2, ATP5MGL, ZBTB8B, RPLP0P2,
ZNF716, HERC2P4, ZNF233, HTR3B, AC138517.6, PLEKHD1, SPIRE2, ZNF793, AP4S1, ADGRF2P, FUT1, CACNA1F, LDB3, ANKRD44, FBXW10, ST18, ZNF556, TBC1D27P, PRORSD1P, INPP5B, SLC18A1, AC156455.2, KCNA7, ZNF169, NPFFR1,
NME7, ZNF774, TCF23, CIMIP5, CYP2B7P, PSMD10P2, C2orf81, CRX, TSLIG3C, TVP23C, MARCKSL1P2, PPIAL4G, FKBP9P1, WDR31, LGI1, GFRAL, MTND2P12, KIR3DX1, CYP2F1, RP11-2I17.1, PDCD6IPP2, ADGRD2, CTD-2521M24.4, DDX19A, C5AR2,
RP11-288H12.3, RP4-701O16.5, AMD1P4, TNR, SRRM4, C1orf167, RP11-307A17.2, AGBL1, FFAR4, TAC4, CEACAM8, NOS1, MORN3, ABHD1, FAM9B, DHODH, CYP1A2, ZNF483, ZNF273, AGBL4, MPLKIP, TCEANC2, RPS6KA5, HINFP, CCDC158,
RYKP1, PXMP4, DMBT1L1, SPN, ZNF891, RILPL1, ZSCAN22, CHST12, CCN5, FCRL2, SANBR, RP5-1198O20.5, GFI1B, MRPS17P1, SLC25A45, RP11-586D19.1, CCDC27, CREG2, TCEANC, BCL2L14, SLC5A5, RAD51D, TLCD3B, NOS2P3, TAF8,
CA5A, SLC6A20, COL20A1, CTRC, NIBAN3, CIBAR1P2, RP11-77H9.1, RP11-286N22.8, SLC25A16, SOCS5P4, AC007040.11, PRSS27, ASB18, ATXN2, SLC52A1, NLRP12, ISLR2, OR7D2, RNF125, PRR23C, CD180, GALR1, UNGP1, ZNF70, RP11-570L14.1,
PIPSL, PRLHR, MOGAT3, KLHL6, RP11-483G21.3, B3GNT6, KCNJ14, CTCFL, IZUMO2, TBX4, CNBD2, RP11-486A14.1, FUT2, TLCD2, SEPTIN14, MTO1, BEND2, RP3-499B10.3, CLK3, USHBP1, HCAR1, AC111200.2, FRRS1L, C10orf53, ABCB9,
METTL21A, PCDHB1, COX6B2, SVOP, CTD-2179L22.1, GRIN2C, SHISAL2A, TARM1, SPIB, CSF2RA, ZC3H12D, FBXO48, YAF2, RPL21P135, SLC27A5, FAM221A, RAD54L2, NUPR1, SPATA21, TTLL10, GOLGA2P11, RP11-386I23.1, PANO1, VMAC, PCDHGA1,
HAMP, PCDHA9, AMER3, PPARGC1B, E2F3P2, SLC13A5, GPALPP1, DDX25, WDR90, KCNJ6, CTD-2206N4.4, ZNF835, GK5, RP11-1016B18.1, OR51E2, IBA57, RP11-169L17.3, SPP2, IRAK1BP1, KRT42P, FEM1A, DAPK2, SHC1P2, SLC24A4, GABPB2

Transcription factor: ONECUT3 (one cut homeobox 3)
